Transcription factor: ZFY (zinc finger protein Y-linked)
Species: Homo sapiens
Database: ChEA3 tissue library, pancreas
Content: genes co-expressed with the factor in samples of this tissue

Co-expressed genes (300):
DDX3Y, USP9Y, UTY, NLGN4Y, HECTD1, DYRK1A, ZYG11B, PTPN4, ZNF484, ZNF678, MIER3, MTMR9, ZNF805, FBXL3, CYLD, ZNF197, FNIP1, ZNF518B, ZDHHC17, PTEN, RGPD8, ATP6V1A, DMXL1, PTAR1, ZNF227,
SETX, RPS4Y1, KLHL28, SLAIN1, ZIK1, TXLNGY, NAA30, ZSCAN29, RAB21, ZNF676, SUCO, ZNF626, DNAJC3, MIB1, VPS54, ZNF568, RNF19A, PPP4R2, NCOA2, ZZZ3, KAT14, RELCH, RNF139, HIPK3, SPART,
EML5, KCNH1, ICE1, GXYLT1, TMEM184C, COG3, ARHGAP5, CHIC1, CTAGE14P, KDM5D, SMARCA5, FEM1B, ZNF461, FAM169A, TMEM232, PPP4R3A, WDR17, DNAJB14, RALGAPA1, ZNF721, ZNF638, FSD1L, CCSER1, ZNF208, RGPD4,
KATNAL1, CCNT1, ZNF28, PRDM5, ZNF329, FBXL5, ZC3H12C, ZNF91, ZNF43, FHIP2A, TBC1D19, PALM2AKAP2, LIN7C, STAM2, NBAS, ZNF737, TRMO, KIF21A, ZNF776, TBL1Y, FGD4, PCDHAC1, ZNF625, PDE7B, ZNF708,
DICER1, RANBP6, ZHX1, ZNF525, ACTR8, PRICKLE2, WAPL, NAPB, PRKAR1A, ZNF799, LPGAT1, UBE3A, RNF180, PHACTR2, AC092835.2, ZRANB1, CTD-3018O17.6, SLC39A9, MARK1, ECPAS, AFTPH, PCGF5, PIK3C2A, NAP1L3, THUMPD1,
PJA2, HAPSTR1, DDX6, MAN1A2, CDC42, STPG2, SNX4, SGTB, RC3H1, DOP1A, ZNF468, MEI4, EXOC6, NRIP1, LNPK, KIDINS220, ZNF24, SGMS1, ZBTB6, ZFAND4, ZFYVE9, CDY4P, SMAD4, RNF6, SLC10A1,
KDM4C, CSDE1, ZSCAN12, BEND3P2, SVEP1, ZBTB41, BACH1, ZNF624, H4C5, SPTY2D1, BIRC6, TMEM167A, NEU1, ZBTB10, STAG1, ZNF354C, ADAM7, PANK3, HSPA13, JADE1, RNF217, ZNF728, EXOC8, EPC2, CPEB4,
PGGT1B, MCL1, CHD9, FBXW7, ANKRD13C, RP3-399J4.1, ACSM6, SLC10A7, SMU1, ADH5P3, RP11-255H23.2, KLHL8, PRKCE, RP13-346H10.2, RP11-430C7.2, ATRNL1, PLCL2, ATP2B1, PCDH17, ZNF148, AL109923.1, TMED11P, ARRDC3, EXOC5, WDR47,
DMGDH, RMND5A, PDE4D, GFPT1, EDEM3, ADGRE4P, NEXMIF, KLHL11, EIF4E3, MSTN, AC002519.6, CDC5L, HCRTR1, ZNF491, POM121L14P, CTB-50E14.5, GCC1, NAP1L2, ZMYM2, MAP2K4, CSGALNACT2, RANBP2, RP11-73M18.11, RP11-557J10.3, PBRM1,
USP47, CTB-88F18.2, TRIM23, UFM1, ARMH4, OR10AE1P, PIKFYVE, INPP5F, EAF1, RORA, CTAGE15, KCNB2, SDE2, MARCHF7, PRELID3BP10, FKBP4P6, EIF4B, CTD-2285G11.1, USP38, SOWAHA, ARPP19, HIGD1AP14, PDSS2, KIAA0232, UBE2CP1,
TRAF6, TNPO1, RP11-136C24.3, CANX, POMK, ZNF417, RFX6, RP5-933K21.2, PPM1A, EPB41L5, RP11-47G4.1, MATR3, FBXO38, ZNF736P5Y, RP11-225N10.3, GPATCH11P1, SLC25A20, APPL1, PIGPP2, RP11-1082L8.1, RP11-182N22.7, RP5-1053E7.3, ZNF736P6Y, RP11-791G16.4, RPL21P109,
RP11-32B5.2, RP11-58H15.3, NEK4, SNRK, CCNT2, BNIP3P25, SPHAR, SLC25A15P2, PIGPP3, RP11-57B24.2, RP11-162I7.2, SLC25A46, ZNF735, RP11-101E19.8, HNRNPA1P66, CTD-2119L1.1, IL2, ENPP7P12, RP11-10F11.2, RP11-341D18.6, RP11-117N2.2, TMEM170B, RP11-203L2.3, TMEM200C, SLC25A6P3
